MG(18:0/0:0/0:0)
Homo sapiens, Harmonizome dataset HMDB Metabolites of Enzymes

A 1-acyl-sn-glycerol that has octadecanoyl (stearoyl) as the 1-acyl group. (Chemical Entities of Biological Interest Ontology, CHEBI_75550)

Link: http://www.hmdb.ca/metabolites/HMDB11131
Set type: metabolite
Association: protein-metabolite associations by manual literature curation
Measurement: association by literature curation

Genes (8):
MGLL, AGK, MOGAT1, MOGAT3, MOGAT2, ACP6, ENPP6, LIPE
